# Thyroid_Arora09_21genes

Organism: Homo sapiens
Source: GeneSigDB
Tissue: Thyroid
Study organism: Human
Platform: multiple platforms
Source paper: PMID 19658182, Table1c1

Table 1. Sixty-One Genes Differentially Expressed Between Benign  Borderline  and/or Malignant Thyroid Lesions Differentially expressed only between benign and malignant lesions; * Fold change is shown relative to benign lesions.

Genes (14):
CAPN3, CKB, CSRP2, DAPK2, DPP4, HGD, MYH10, PGF, PKNOX2, PRKACB, QPCT, RAB27A, RXRG, SLC25A15
